Organism: Gallus gallus
Source: Gene Ontology annotations
Aspect: cellular component
Evidence codes: IEA electronic annotation

Genes annotated directly: located in, IEA (37):
- A0A8V0YM68
- A0A8V0Z6U3
- ACTR10 (actin related protein 10)
- ACTR10L (actin related protein 10-like)
- AP3B2 (adaptor related protein complex 3 beta 2 subunit)
- AP3D1 (adaptor related protein complex 3 delta 1 subunit)
- AP3M1 (adaptor related protein complex 3 mu 1 subunit)
- AP3M2 (adaptor related protein complex 3 mu 2 subunit)
- AP3S1 (adaptor related protein complex 3 sigma 1 subunit)
- ARL8A (ADP ribosylation factor like GTPase 8A)
- ARL8B (ADP ribosylation factor like GTPase 8B)
- ARL8BL (ADP-ribosylation factor-like 8B-like)
- ARMC10 (armadillo repeat containing 10)
- BLOC1S1 (biogenesis of lysosomal organelles complex 1 subunit 1)
- BLOC1S2 (biogenesis of lysosomal organelles complex 1 subunit 2)
- BLOC1S5 (biogenesis of lysosomal organelles complex 1 subunit 5)
- BLOC1S6 (biogenesis of lysosomal organelles complex 1 subunit 6)
- DLG2 (discs large MAGUK scaffold protein 2)
- DTNBP1 (dystrobrevin binding protein 1)
- DYNC1H1 (dynein cytoplasmic 1 heavy chain 1)
- HIF1A (hypoxia inducible factor 1 alpha subunit)
- HSBP1 (heat shock factor binding protein 1)
- HSPB1 (heat shock protein family B (small) member 1)
- KIF1A (kinesin family member 1A)
- KIF1B (kinesin family member 1B)
- KIF5B (kinesin family member 5B)
- LOC107050879 (kinesin heavy chain)
- MAP1A (microtubule associated protein 1A)
- MGARP (mitochondria localized glutamic acid rich protein)
- NEFH (neurofilament heavy polypeptide)
- NEFL (neurofilament, light polypeptide)
- NETO1 (neuropilin and tolloid like 1)
- PAFAH1B1 (platelet activating factor acetylhydrolase 1b regulatory subunit 1)
- RAB21 (RAB21, member RAS oncogene family)
- SPAST (spastin)
- SYBU (syntabulin)
- ZC3H14 (zinc finger CCCH-type containing 14)

GO term: axon cytoplasm
Any cytoplasm that is part of a axon.
Identifier: GO:1904115
Synonyms: axoplasm
Parent terms: is a neuron projection cytoplasm; part of axon
